# ZBTB42 (zinc finger and BTB domain containing 42)

Organism: Homo sapiens
Source: ChEA3 tissue library, urinary
Content: genes co-expressed with the factor in samples of this tissue

Co-expressed genes (300):
TMEM238, ZBTB7B, RNPEPL1, IQSEC2, H2AJ, UNC93B1, CENPB, NR1H2, CRB3, CEBPA, SPINT1, KDF1, MYH14, THEM6, EPN3, AP5B1, CORO1B, ZDHHC5, ESRRA, ZNF513, NHSL3, CDC42BPG, MPND, STXBP2, PCYT2,
ACTL10, VPS18, CEP170B, GIPC1, LSR, RBBP8NL, TRADD, CLPTM1, FUT3, NAPRT, CLDN23, SPINT2, CLUH, TJP3, TOM1L2, B3GALT4, ABCD1, ZNF524, TPRN, CRACDL, EVI5L, LRP10, ELMO3, ESRP2, SLC38A10,
GAA, PRKCZ, PAOX, LRP5, AP1M2, PRR15, SREBF1, REEP6, CAMSAP3, TBC1D10A, SOWAHB, SLC16A13, BCAT2, ZFYVE19, ABHD12, PGAP6, INO80B, MAP3K11, NR2F6, CHMP4B, TLNRD1, ROGDI, MARK2, EPB41L1, TMEM129,
ILRUN, HDAC11, ZNF319, OVOL2, RP11-80H5.5, DGCR2, PRSS22, NAGLU, RP11-989E6.13, SPRYD3, HACL2, MAN2B2, ARRDC1, TMEM127, DCAF11, CAPN1, DGKQ, LMTK3, TFAP2C, SMIM22, CASZ1, ZNF837, SACK1H, GJD3, BCKDHA,
TMEM125, PRRG2, HID1, PWWP2B, GPR137, MISP, CYB561, LRPAP1, TTC22, JUP, POR, PRICKLE3, RNF19B, CLIC3, PLEKHH3, PTPN6, PLEKHA6, SPEF1, CDR2L, CITED4, TSC22D4, PRKCD, TNK1, GABRA3, BAIAP2,
TACSTD2, RAB11FIP4, ANXA9, ABCF3, RAB25, TM9SF1, PITPNM1, TMCO4, CPTP, RABGGTA, BUB1B-PAK6, ARL8A, TMPRSS13, KIF1C, RELL2, ELF3, WWP2, ST14, ARHGAP23, JOSD2, VILL, RAB5C, OSTF1, BOK, HMGCL,
CRAT, WFS1, TNNC1, VGLL1, FOXO4, SLC49A4, ORMDL3, HSD17B8, SCPEP1, CBLC, VPS37C, TMC4, TMEM63B, ANO7L1, PLCD1, TRPM4, NUDT8, OGDH, TRIM8, HECTD3, IDH1, PKP3, FAAH, COMT, STARD10,
TMEM150A, ARHGAP27, NAPA, GAS2L1, PCNX3, SERINC2, TRAPPC14, CYBA, MYO18A, CDC50B, SRMS, SLC25A10, ATG4D, PLEKHA7, PPP1R37, PARP10, INAVA, SNCG, ACADS, APEH, ARSA, HNRNPUL2-BSCL2, PCDH1, GRIN2D, CTSH,
FURIN, RP11-603B24.2, TOLLIP, TMEM79, AP1B1, TRIM26, GGT6, METRNL, RETSAT, FBXW5, UPK3B, KRT19, RPS6KA4, RP1-4G17.5, SNTA1, MCCC1, C1orf122, IPO13, FGD3, RARG, FBXL14, ANXA11, PACSIN3, CARD10, GPR137B,
SHARPIN, BCL9L, ABHD15, SCAMP2, TMEM54, PPP1R3D, SLC29A3, LRRC73, SMPD2, NUDT18, MINK1, ZBTB7A, KIAA2013, SLC25A1, TST, CISD3, SDF4, TKFC, IL17RC, HSD17B1, IRF5, ALOX15, CPLANE2, MMP15, FOXA1,
NHERF1, DYNLL2, FOXO6, RAB11FIP5, RP11-478C6.1, GRK2, WNT10A, DPP7, SLC9A8, GORASP1, EVPL, PTPRU, SLC35A2, AMDHD2, C8orf82, SPHK2, LLGL2, CHTF8, ENDOG, CMIP, RNF10, MYO5B, RABEP2, DNAJB2, SLC9A1,
RILP, TEKT5, VDR, KIFC2, TPRG1L, FRAT1, DPP3, BBLN, DDR1, ZGPAT, RIPK4, STAP2, PIP4K2C, HS1BP3, C1orf210, LAD1, EEFSEC, CLDN4, RAB43, RP11-1166P10.1, SLC33A2, ADCY9, BORCS6, SLC26A1, LAMP1
